# Blood expression cluster 41: Basophils - Unknown function

Organism: Homo sapiens
Source: Human Protein Atlas

Genes (293):
GPR107 TOE1 VPS53 TMEM106A RAVER2 NCOA1 F2RL2 RPS6KA3 ZNF763 OR2C3 SYCP2 ATP8B4 TRNT1 FPGT-TNNI3K SDF2 BSDC1 EFCAB10 TNRC18 SYTL3 WDR41 DPF2 PLD3 ITGA2B RSRP1 HSBP1L1
IQGAP2 CAMTA1 UGDH IL3RA CENPE ENPP2 TMEM254 FBLN5 NXNL2 HEATR5A TIPARP CLU CASP8AP2 KLF6 MARCHF2 BEX4 ZNF776 PCBP3 MFAP3 MYB ARHGAP18 C5orf22 PCIF1 PRKG2 NRROS
CSF2RB AUNIP ST3GAL4 NFX1 DCUN1D3 RNF103 ALDH6A1 PRSS57 SIRT1 FBXW2 RITA1 TMEM143 CSNK2A2 WHR1 SLC36A1 NFE2 EDARADD DGUOK PBX1 TLE4 CCR2 ADAM19 CD244 ERO1B CHD8
TMEM186 ZNF787 PPIP5K2 MGME1 JRK GCLC CTNNBL1 RIMOC1 TOX4 PNPLA1 DENR MFAP3L AP4B1 FAM3A MAPK9 MIS18BP1 DSG2 ENSG00000287856 CPT1A LRP12 ZNF630 ABCC5 NUDC LYSMD1 COG3
PPIL3 ZNF587B KDM5A NFIL3 NSMCE1 TEX30 BRD7 NEK4 ENOX2 FOXN2 ATAD2B UBE2Q1 HEXD C11orf58 SPICE1 EXTL2 ITPR2 PLK2 FAM227B IL33R RHCE CDC14A SRD5A1 RTN2 AKR1C1
AHI1 TMUB2 HSDL2 ALOX5AP THRAP3 S100A2 PSME3IP1 CCR3 MAPK14 LDLR CASP9 PPP1R15A ARL6IP6 PRR14L GNA14 H2BW2 SEPTIN11 RFLNB KY PROSER3 WIPF2 CYP4F2 NAA40 PRKAB2 NEK8
MIB1 DNAJC2 GNAQ KLHL35 RCC1L PPP1R35 DLST MRPL33 TSC22D1 BBOF1 SLC18A2 MSMP RNF121 GTF3C5 NOTCH2NLC SLC27A2 ZC3H13 PPP1R8 TUBA1C PCNT BLTP3B RMND5A PAPSS1 NBEAL1 GAB3
ZNF618 CA13 NSUN3 TRIM37 GPATCH2 ITGAM CATSPER1 DBI SELENOK CHRNE TMEM164 SPART KRT86 UBE2I INSL6 BICC1 ZMYM5 SNTB1 TMEM81 GPR34 ASAP2 ACTR2 ZNF329 RDH11 AKR1C3
ZNF81 PLTP LPGAT1 DCLRE1C CYP4F12 ALG11 C1orf210 SCCPDH SLC2A14 GPATCH2L ZNF28 TGIF2 SREK1 SYVN1 ERN1 ZNF577 AKAP13 LUZP1 MYL12A GALNT15 ZNF358 ANKRD26 C19orf47 RSBN1 CTCF
CHD1L KLHL36 KCTD6 LANCL3 TMEM44 KIF3A CD9 ZBTB14 STK32C CTDSP2 ZDHHC8 DIPK2A ZNF620 MEIS1 ZNF740 ACO1 BHLHE40 SLC10A3 TRNAU1AP SELENON RHOXF1P3 NEMF CCND3 SAMD13 ZSCAN16
PRNP POLR2C EMILIN2 GARIN5A YES1 TNRC6C DHCR24 FICD ZDHHC5 ZKSCAN4 FBXO9 PGRMC2 ATRX BTD ZNF407 UBXN4 TMEM168 ENSG00000267179 RBM48 MTURN KCNK7 ANKRD11 UBB GPATCH11 DSN1
UNC50 SWI5 CCDC174 FAM149B1 STMP1 MCFD2 ISY1 FNBP1L PSPN SLFN12 SORBS1 DNAJC3 NCOA7 ARIH2 DNAJB13 GAB1 OST4 SCN7A
